# WAY-628816

Organism: Homo sapiens
Source: Probes & Drugs

Targets (13):
- TGR: biochemical pActivity 4.5
- KDM4E (lysine demethylase 4E): biochemical pActivity 4.45
- GAA (alpha glucosidase): biochemical pActivity 4.5
- HTT (huntingtin): biochemical pActivity 5.4
- MAPT (microtubule associated protein tau): biochemical pActivity 5.0
- ALOX12 (arachidonate 12-lipoxygenase, 12S type): biochemical pActivity 4.8
- RORC (RAR related orphan receptor C): biochemical pActivity 5.5
- FBXO3 (F-box protein 3): biochemical pActivity 4.65
- SKA: biochemical pActivity 5.39
- LMNA (lamin A/C): biochemical pActivity 5.0
- FTL (ferritin light chain): biochemical pActivity 5.3
- OPRK1 (opioid receptor kappa 1): biochemical pActivity 4.85
- NPSR1 (neuropeptide S receptor 1): biochemical pActivity 5.4
